Gene set: 2-Methoxyestrone 3-glucuronide
Species: Homo sapiens
Database: Harmonizome dataset MW Enzyme Metabolite Associations
Link: https://www.kegg.jp/entry/C11132
Set type: metabolite
Association: protein-metabolite associations from low-throughput or high-throughput metabolomics studies
Measurement: association by data aggregation

Genes (14):
- UGT2B4 (UDP glucuronosyltransferase family 2 member B4)
- UGT2B17 (UDP glucuronosyltransferase family 2 member B17)
- UGT2A1 (UDP glucuronosyltransferase family 2 member A1 complex locus)
- UGT1A7 (UDP glucuronosyltransferase family 1 member A7)
- UGT1A6 (UDP glucuronosyltransferase family 1 member A6)
- UGT1A4 (UDP glucuronosyltransferase family 1 member A4)
- UGT2A2 (UDP glucuronosyltransferase family 2 member A2)
- UGT2B10 (UDP glucuronosyltransferase family 2 member B10)
- UGT2B15 (UDP glucuronosyltransferase family 2 member B15)
- UGT1A8 (UDP glucuronosyltransferase family 1 member A8)
- UGT1A9 (UDP glucuronosyltransferase family 1 member A9)
- UGT1A10 (UDP glucuronosyltransferase family 1 member A10)
- UGT2B7 (UDP glucuronosyltransferase family 2 member B7)
- UGT2B28 (UDP glucuronosyltransferase family 2 member B28)
